Seminal vesicle, NA
Mus musculus, singleCellBase

Papers: Regenerative potential of prostate luminal cells revealed by single-cell analysis
Tissue: NA

Markers, PMID 32355025 (3):
- Calml3 (calmodulin-like 3)
- Pate4 (prostate and testis expressed 4)
- Pax2 (paired box 2)
